fibroblast growth factor receptor apoptotic signaling pathway
Sus scrofa, Gene Ontology annotations

An apoptotic signaling pathway that starts with a ligand binding to, or being withdrawn from, a fibroblast growth factor receptor (FGFR).

Identifier: GO:1902178
Synonyms: FGF receptor signaling pathway involved in apoptotic cell death; FGF receptor signaling pathway involved in apoptotic process; FGF receptor signaling pathway involved in apoptotic programmed cell death; FGF receptor signaling pathway involved in programmed cell death by apoptosis; FGF receptor signalling pathway involved in apoptotic cell death; FGF receptor signalling pathway involved in apoptotic process
Parent terms: is a fibroblast growth factor receptor signaling pathway; is a extrinsic apoptotic signaling pathway
Aspect: biological process
Evidence codes: IEA electronic annotation

Genes annotated directly (1):
- FGFR3 (fibroblast growth factor receptor 3): involved in, IEA
